submandibular lymph node
Homo sapiens, Harmonizome dataset TISSUES Text-mining Tissue Protein Expression Evidence Scores

The three to six nodes alongside the submandibular gland, through which lymph drains from the adjacent skin and mucous membrane. (BRENDA Tissue and Enzyme Source Ontology, BTO_0000769)

Set type: tissue
Association: protein-tissue associations from automated text-mining of biomedical literature
Measurement: association by text-mining

Genes (41):
ANO1, FSCN3, FSCN2, PRNP, MLANA, GYPC, CD79A, CD68, FSCN1, PTGDR2, TBX21, ESAM, FOXO4, ALB, TOP3A, RPS19, CD4, CD80, CD74, ENO2, CYLD, CD19, PIP, STAT4, CD86,
SLC17A5, GJB2, PFN2, LCAT, PMEL, SYP, AQP1, CCL21, GJB6, IL4, S100A9, KRT19, STAT6, ICAM1, CD40, LYZ
